Organism: Homo sapiens
Source: Enrichr library Elsevier Pathway Collection
Set type: genes taking part in a curated pathway
Resource: http://www.transgene.ru/disease-pathways/

Genes (12):
PTK2, CRK, BCAR1, IRS1, EPHB3, PLCG1, EPHB2, CAMK2A, EFNB1, EPHB1, SRC, ITPR1

Set: EPHB -> NMDA Receptor Activation
